Organism: Schizosaccharomyces pombe
Source: PomBase single-locus phenotype annotations

Genes whose perturbation gives this phenotype (1):
- bsd1 (heavy metal ion homeostasis protein): bsd1delta (deletion, cell growth assay) PMID:39601909

Phenotype: sensitive to 2-deoxyglucose
A phenotype observed in the vegetative growth phase of the life cycle in which cells show increased sensitivity to 2-deoxyglucose. Cells stop growing (and may die) at a concentration of 2-deoxyglucose that allows wild type cells to grow.
Identifier: FYPO:0008365
Parent terms: is a increased sensitivity to chemical during vegetative growth
